PHENYLHYDRAZINE
Homo sapiens, DSigDB

Evidence: ChEMBL activity

Targets (1):
- IDO1 (indoleamine 2,3-dioxygenase 1)
